Organism: Mus musculus
Source: Gene Ontology annotations
Aspect: biological process
Evidence codes: IEA electronic annotation; ISO sequence orthology; ISS sequence or structural similarity

Genes annotated directly (5):
- Pgap1 (post-GPI attachment to proteins 1): involved in, ISS; ISO
- Sorl1 (sortilin-related receptor, LDLR class A repeats-containing): involved in, ISS; IEA; ISO
- Stx18 (syntaxin 18): involved in, IEA; ISO
- Arf1 (ARF GTPase 1): involved in, ISO
- Tbc1d20 (TBC1 domain family, member 20): involved in, IEA; ISO

GO term: positive regulation of ER to Golgi vesicle-mediated transport
Any process that activates or increases the frequency, rate or extent of ER to Golgi vesicle-mediated transport.
Identifier: GO:1902953
Synonyms: positive regulation of endoplasmic reticulum to Golgi transport; positive regulation of endoplasmic reticulum to Golgi vesicle-mediated transport; positive regulation of ER to Golgi transport; positive regulation of rough endoplasmic reticulum to cis-Golgi transport; positive regulation of rough endoplasmic reticulum to cis-Golgi vesicle-mediated transport; positive regulation of rough ER to cis-Golgi transport
Parent terms: is a positive regulation of intracellular transport; is a regulation of ER to Golgi vesicle-mediated transport
Regulates: positively regulates endoplasmic reticulum to Golgi vesicle-mediated transport
